Organism: Homo sapiens
Source: Enrichr library Azimuth Cell Types 2021
Set type: marker genes of a cell type
Resource: https://azimuth.hubmapconsortium.org/

Genes (10):
- CD8B (CD8 subunit beta)
- CST7 (cystatin F)
- CD160 (CD160 molecule)
- CMC1 (C-X9-C motif containing 1)
- KLRD1 (killer cell lectin like receptor D1)
- CCL5 (C-C motif chemokine ligand 5)
- TIGIT (T cell immunoreceptor with Ig and ITIM domains)
- KLRG1 (killer cell lectin like receptor G1)
- GZMH (granzyme H)
- CD8A (CD8 subunit alpha)

Gene set: CD8+ Effector Memory T 2 CL0001050
